Golgi to lysosome transport (GO:0090160)
Drosophila melanogaster, FlyEnrichr library GO Biological Process GeneRIF

Set type: genes linked to the term through PubMed papers that mention both

Genes (9):
Afti AP-1gamma car crb Gga Hrs Lerp Lrrk N
